# wound healing involved in inflammatory response

Organism: Homo sapiens
Source: miEAA, miRPathDB GO Biological process mature

microRNAs (2):
hsa-miR-106a-5p, hsa-miR-675-5p
